Relations of Homo sapiens ATP5MG in curated interaction databases, through Pathway Commons

ATP5MG interacts with ACAD9 (IntAct/BioGRID) [PMID 23260140, 32877691]; ACADVL (BioGRID) [PMID 22939629]; ACOT9 (BioGRID) [PMID 31536960]; ACTB (BioGRID) [PMID 31536960]; AIFM1 (IntAct/BioGRID) [PMID 29568061]; ALDH1L2 (BioGRID) [PMID 24981860]; ALDH3A2 (BioGRID) [PMID 26344197]; ATAD3A (BioGRID) [PMID 26344197]; ATP1A1 (BioGRID) [PMID 26344197]; ATP1B1 (BioGRID) [PMID 26344197]; ATP5F1A (IntAct/BioGRID) [PMID 19688755, 23260140, 26344197, 31536960]; ATP5F1B (IntAct/BioGRID) [PMID 19688755, 23260140, 26344197, 28514442, 33961781]; ATP5F1C (IntAct/BioGRID) [PMID 19688755, 23260140, 26344197, 33961781]; ATP5F1D (IntAct/BioGRID) [PMID 19688755, 23260140, 26344197, 28514442, 33961781]; ATP5ME (IntAct/BioGRID) [PMID 19688755, 26344197, 33961781]; ATP5MF (IntAct/BioGRID) [PMID 19688755, 24981860]; ATP5MK (BioGRID) [PMID 31536960]; ATP5PB (IntAct/BioGRID) [PMID 19688755, 23260140, 26344197, 31536960, 33961781]; ATP5PD (IntAct/BioGRID) [PMID 19688755, 23260140, 26344197, 31536960]; ATP5PF (IntAct/BioGRID) [PMID 19688755, 33961781]; ATP5PO (IntAct/BioGRID) [PMID 23260140, 26344197, 31536960]; ATP6V0C (BioGRID) [PMID 33961781]; AUH (BioGRID) [PMID 32877691]; B4GALT3 (BioGRID) [PMID 33961781]; BIRC3 (BioGRID) [PMID 30948266].
ATP5MG interacts with BLK (IntAct/BioGRID) [PMID 25852190]; C1QBP (BioGRID) [PMID 32877691]; CAV2 (IntAct/BioGRID) [PMID 31980649]; CCDC90B (BioGRID) [PMID 32877691]; CD27 (BioGRID) [PMID 33961781]; CDK2 (BioGRID) [PMID 21319273]; CFTR (IntAct/BioGRID) [PMID 26618866, 36012204]; CLN3 (BioGRID) [PMID 23464991]; CLPP (BioGRID) [PMID 32628020]; CPT2 (BioGRID) [PMID 26344197]; CYB5R1 (BioGRID) [PMID 31536960]; CYB5R3 (BioGRID) [PMID 31536960]; CYC1 (BioGRID) [PMID 26344197]; DDOST (BioGRID) [PMID 26344197]; DDRGK1 (BioGRID) [PMID 32807901]; DMAC2L (IntAct) [PMID 19688755]; DNM1L (IntAct) [PMID 30914652]; ECSIT (IntAct) [PMID 23260140]; EGFR (BioGRID) [PMID 24797263]; EPB41 (IntAct) [PMID 17353931]; ESR2 (BioGRID) [PMID 29509190]; EXD2 (BioGRID) [PMID 32877691]; EZH2 (BioGRID) [PMID 36517590]; F2RL1 (BioGRID) [PMID 33961781]; FBXW7 (BioGRID) [PMID 33658012].
ATP5MG interacts with FOLR1 (BioGRID) [PMID 34185411]; FOXRED1 (IntAct) [PMID 23260140]; G3BP1 (IntAct) [PMID 34901782]; GABARAPL1 (IntAct) [PMID 20562859]; GATD3 (BioGRID) [PMID 32877691]; GPR21 (IntAct/BioGRID) [PMID 28514442, 33961781]; GPR35 (BioGRID) [PMID 33961781]; H3C1 (BioGRID) [PMID 36089195]; H3C10 (BioGRID) [PMID 36089195]; H3C11 (BioGRID) [PMID 36089195]; H3C12 (BioGRID) [PMID 36089195]; H3C2 (BioGRID) [PMID 36089195]; H3C3 (BioGRID) [PMID 36089195]; H3C4 (BioGRID) [PMID 36089195]; H3C6 (BioGRID) [PMID 36089195]; H3C7 (BioGRID) [PMID 36089195]; H3C8 (BioGRID) [PMID 36089195]; HADHA (BioGRID) [PMID 31536960]; HADHB (BioGRID) [PMID 31536960]; HINT2 (BioGRID) [PMID 32877691]; HLA-B (IntAct) [PMID 17353931]; HSD17B11 (BioGRID) [PMID 24981860]; ICAM1 (BioGRID) [PMID 31536960]; IFITM3 (IntAct/BioGRID) [PMID 30833792]; ILVBL (BioGRID) [PMID 26344197].
ATP5MG interacts with LAMP2 (IntAct) [PMID 32814053]; LARP7 (BioGRID) [PMID 29845934]; LMAN1 (BioGRID) [PMID 26344197]; LONP1 (BioGRID) [PMID 32877691]; LRRK2 (IntAct/BioGRID) [PMID 20876399, 31046837]; MAGEC1 (IntAct/BioGRID/HPRD) [PMID 17137291]; MAP1LC3B (BioGRID) [PMID 31006538]; MAPT (IntAct) [PMID 35063084]; MGST1 (BioGRID) [PMID 31536960]; MOGS (BioGRID) [PMID 24981860]; MRPL37 (BioGRID) [PMID 26344197]; MRPL58 (IntAct/BioGRID) [PMID 20186120]; MT-ATP6 (IntAct) [PMID 23260140]; MTCH1 (BioGRID) [PMID 26344197]; MTCH2 (BioGRID) [PMID 26344197]; MTERF3 (BioGRID) [PMID 32877691]; MTIF2 (BioGRID) [PMID 32877691]; MYH9 (BioGRID) [PMID 26344197]; NDUFB8 (BioGRID) [PMID 26344197]; NR2C2 (BioGRID) [PMID 30463901]; OCIAD2 (BioGRID) [PMID 31536960]; OPRL1 (BioGRID) [PMID 33961781]; P2RY6 (IntAct/BioGRID) [PMID 30833792]; PCM1 (IntAct/BioGRID) [PMID 26638075]; PHB1 (BioGRID) [PMID 26344197].
ATP5MG interacts with PHB2 (BioGRID) [PMID 26344197]; PHLDA3 (IntAct/BioGRID) [PMID 17353931]; PILRB (BioGRID) [PMID 33961781]; POC5 (IntAct/BioGRID) [PMID 26638075]; POLR3K (BioGRID) [PMID 24981860]; POMK (IntAct/BioGRID) [PMID 32707033]; PRDX3 (BioGRID) [PMID 31536960]; RAB11A (BioGRID) [PMID 31536960]; RAB7A (BioGRID) [PMID 31536960]; RBM47 (BioGRID) [PMID 29395067]; RER1 (BioGRID) [PMID 26344197]; RET (BioGRID) [PMID 26638075]; RHOA (BioGRID) [PMID 31871319]; RHOG (BioGRID) [PMID 31871319]; RHOJ (BioGRID) [PMID 31871319]; RHOU (BioGRID) [PMID 26598620]; RPN1 (BioGRID) [PMID 26344197]; SAP18 (IntAct/BioGRID) [PMID 17353931]; SCAMP2 (BioGRID) [PMID 26344197]; SCAMP3 (BioGRID) [PMID 26344197]; SCCPDH (BioGRID) [PMID 31536960]; SFXN1 (BioGRID) [PMID 26344197, 31536960]; SGPL1 (BioGRID) [PMID 26344197]; SH3GLB1 (IntAct) [PMID 32814053]; SIGMAR1 (BioGRID) [PMID 24981860].
ATP5MG interacts with SLC15A3 (IntAct/BioGRID) [PMID 30833792]; SLC16A11 (IntAct) [PMID 28666119]; SLC25A20 (BioGRID) [PMID 31536960]; SLC38A1 (IntAct) [PMID 25561175]; SPTLC1 (BioGRID) [PMID 24981860]; SSR1 (BioGRID) [PMID 26344197]; SSR3 (BioGRID) [PMID 26344197]; STAU1 (BioGRID) [PMID 36232890]; STX12 (BioGRID) [PMID 26344197]; STX7 (BioGRID) [PMID 26344197]; TACO1 (BioGRID) [PMID 32877691]; TAS2R14 (BioGRID) [PMID 33961781]; TBK1 (BioGRID) [PMID 37506885]; TBRG4 (BioGRID) [PMID 32877691]; TEX101 (IntAct/BioGRID) [PMID 30097533]; TMEM70 (BioGRID) [PMID 32877691]; TRIM67 (BioGRID) [PMID 36215168]; TRUB2 (BioGRID) [PMID 32877691]; TSC22D1 (IntAct) [PMID 17353931]; TSPO (BioGRID) [PMID 26344197]; TUBA1C (IntAct/BioGRID) [PMID 26496610]; TUBGCP4 (IntAct/BioGRID) [PMID 24981860]; UGT2B7 (IntAct) [PMID 24366439]; UNC93B1 (IntAct/BioGRID) [PMID 30833792]; UQCRQ (BioGRID) [PMID 26344197].
ATP5MG interacts with USP11 (BioGRID) [PMID 36490346]; USP14 (BioGRID) [PMID 30425250]; VDAC1 (IntAct) [PMID 23260140]; VDAC2 (IntAct) [PMID 23260140]; VDAC3 (IntAct/BioGRID) [PMID 23260140, 31536960]; VIPR1 (BioGRID) [PMID 33961781]; VIRMA (BioGRID) [PMID 29507755]; YBEY (BioGRID) [PMID 24981860]; ZBTB2 (BioGRID) [PMID 33301849]; ZDHHC5 (IntAct) [PMID 31402609]; ZRANB1 (BioGRID) [PMID 35944360].
ATP5MG is in a complex with AFG3L2 (CORUM) [PMID 17331979]; ATP5F1A (IntAct/CORUM) [PMID 12110673, 14681455, 25938092, 26297831]; ATP5F1B (IntAct/CORUM) [PMID 12110673, 14681455, 25938092, 26297831]; ATP5F1C (IntAct/CORUM) [PMID 12110673, 14681455, 25938092, 26297831]; ATP5F1D (IntAct/CORUM) [PMID 12110673, 14681455, 25938092, 26297831]; ATP5F1E (IntAct/CORUM) [PMID 12110673, 14681455, 25938092, 26297831]; ATP5F1EP2 (IntAct) [PMID 14681455, 25938092, 26297831]; ATP5IF1 (CORUM) [PMID 12110673]; ATP5MC1 (IntAct/CORUM) [PMID 12110673, 14681455, 25938092, 26297831]; ATP5MC2 (IntAct) [PMID 14681455, 25938092, 26297831]; ATP5MC3 (IntAct) [PMID 14681455, 25938092, 26297831]; ATP5ME (IntAct/CORUM) [PMID 12110673, 14681455, 25938092, 26297831]; ATP5MF (IntAct/CORUM) [PMID 12110673, 14681455, 25938092, 26297831]; ATP5MGL (IntAct) [PMID 14681455, 25938092, 26297831]; ATP5MJ (IntAct) [PMID 14681455, 25938092, 26297831]; ATP5MK (IntAct) [PMID 14681455, 25938092, 26297831]; ATP5PB (IntAct/CORUM) [PMID 12110673, 14681455, 25938092, 26297831]; ATP5PD (IntAct/CORUM) [PMID 12110673, 14681455, 25938092, 26297831]; ATP5PF (IntAct/CORUM) [PMID 12110673, 14681455, 25938092, 26297831]; ATP5PO (IntAct/CORUM) [PMID 12110673, 14681455, 25938092, 26297831]; FXN (CORUM) [PMID 17331979]; HSPA9 (CORUM) [PMID 17331979]; HSPD1 (CORUM) [PMID 17331979]; LYRM4 (CORUM) [PMID 17331979]; MT-ATP6 (IntAct/CORUM) [PMID 12110673, 14681455, 25938092, 26297831].
ATP5MG is in a complex with MT-ATP8 (IntAct/CORUM) [PMID 12110673, 14681455, 25938092, 26297831]; SDHA (CORUM) [PMID 17331979].